regulation of sprouting angiogenesis (GO:1903670)
Rattus norvegicus, miEAA, GO Annotations indirect mature

microRNAs (7):
- rno-miR-214-3p
- rno-miR-322-5p
- rno-miR-331-3p
- rno-miR-9a-5p
- rno-miR-494-3p
- rno-miR-99a-5p
- rno-miR-320-3p
